microRNA set: GO0048702 embryonic neurocranium morphogenesis
Species: Homo sapiens
Database: miEAA, miRWalk GO mature

microRNAs (17):
- hsa-miR-29a-3p
- hsa-miR-335-5p
- hsa-miR-92a-3p
- hsa-miR-375-3p
- hsa-miR-193b-3p
- hsa-miR-141-3p
- hsa-miR-21-5p
- hsa-miR-10a-5p
- hsa-miR-484
- hsa-miR-125b-5p
- hsa-miR-210-3p
- hsa-miR-324-5p
- hsa-miR-296-3p
- hsa-miR-338-3p
- hsa-let-7e-5p
- hsa-miR-326
- hsa-miR-331-3p
